Organism: Homo sapiens
Source: DSigDB
Evidence: text mining of abstracts

Genes named with it (12):
- APRT (adenine phosphoribosyltransferase): PMID 21932810, 22869378, 19896942, 23223233, 24401123, 22081394
- ATP8A2 (ATPase phospholipid transporting 8A2): PMID 23348822, 22890500, 22797819, 21952647, 21551078, 24271717
- BBS9 (Bardet-Biedl syndrome 9): PMID 21264123, 22858469, 21371845, 23678468, 25051627
- CFB (complement factor B): PMID 23754808, 24645433, 21314609, 24123454, 20676924
- CXXC1 (CXXC finger protein 1): PMID 22760917, 23457612, 20128830, 20128830, 23498262
- LNPEP (leucyl and cystinyl aminopeptidase): PMID 23072540, 20811518, 22103404, 23994113, 24473350
- PGP (phosphoglycolate phosphatase): PMID 21882007, 20736171, 20736171, 24275100, 20957999
- PNP (purine nucleoside phosphorylase): PMID 24477828, 22797819, 24271717, 23219564, 21461648
- SMC3 (structural maintenance of chromosomes 3): PMID 21823047, 23636499, 20706007, 22424964, 20694881
- SNRPB (small nuclear ribonucleoprotein polypeptides B and B1): PMID 23636499, 20706007, 20022695, 24948532, 23445424, 22424964
- TRAPPC9 (trafficking protein particle complex subunit 9): PMID 22218180, 22990407, 23916991, 22736143, 22083883, 23498213
- WDTC1 (WD and tetratricopeptide repeats 1): PMID 21932810, 22235655, 19896942, 22081394, 22057557, 20809998

Compound: phosphate
